Organism: Rattus norvegicus
Source: Rat Genome Database disease ontology annotations
Evidence codes: ISO sequence orthology; ISS sequence or structural similarity

Genes annotated directly (44):
- Maz (MYC associated zinc finger protein): ISO from ClinVar PMID:25741868
- Actb (actin, beta): ISO from CTD PMID:22366783
- Chd7 (chromodomain helicase DNA binding protein 7): ISO from ClinVar PMID:15300250
- Cyp1b1 (cytochrome P450, family 1, subfamily b, polypeptide 1): ISO from ClinVar PMID:10655546
- Capn15 (calpain 15): ISO from ClinVar PMID:25741868
- Actg1 (actin, gamma 1): ISO from CTD PMID:22366783
- Aldh7a1 (aldehyde dehydrogenase 7 family, member A1): ISO from CTD PMID:25004007
- Ptpn11 (protein tyrosine phosphatase, non-receptor type 11): ISO from ClinVar PMID:11992261
- Tfap2a (transcription factor AP-2 alpha): ISO from ClinVar PMID:21204207
- Cdk5rap2 (CDK5 regulatory subunit associated protein 2): ISO from ClinVar PMID:28492532
- Rbp4 (retinol binding protein 4): ISO from ClinVar PMID:25741868
- Scn4a (sodium voltage-gated channel alpha subunit 4): ISO from ClinVar PMID:1310898
- Kmt2d (lysine methyltransferase 2D): ISO from ClinVar PMID:25741868
- Ube3b (ubiquitin protein ligase E3B): ISO from ClinVar PMID:25741868
- Rarb (retinoic acid receptor, beta): ISO from ClinVar PMID:25741868
- Pax2 (paired box 2): ISO from ClinVar PMID:25741868
- Wdr37 (WD repeat domain 37): ISO from ClinVar PMID:25741868
- Chrnb2 (cholinergic receptor nicotinic beta 2 subunit): ISO from ClinVar PMID:26467025
- Lrp4 (LDL receptor related protein 4): ISO from ClinVar PMID:25741868
- Mau2 (MAU2 sister chromatid cohesion factor): ISO from ClinVar PMID:25741868
- Champ1 (chromosome alignment maintaining phosphoprotein 1): ISO from ClinVar PMID:23020937
- Slc19a2 (solute carrier family 19 member 2): ISO from ClinVar PMID:19643445
- Lamb1 (laminin subunit beta 1): ISO from CTD PMID:18809619
- Kif1a (kinesin family member 1A): ISO from ClinVar PMID:25741868
- Sall2 (spalt-like transcription factor 2): ISO from CTD; ISO from OMIM; ISO from ClinVar PMID:25741868
- Ankrd11 (ankyrin repeat domain 11): ISO from ClinVar PMID:21782149
- Ep300 (EP300 lysine acetyltransferase): ISO from ClinVar PMID:25741868
- Mab21l2 (mab-21 like 2): ISO PMID:25719200
- Slc16a12 (solute carrier family 16, member 12): ISO from ClinVar PMID:25741868
- Sin3b (SIN3 transcription regulator family member B): ISO from ClinVar PMID:25741868
- Nf2 (NF2, moesin-ezrin-radixin like (MERLIN) tumor suppressor): ISS from MouseDO
- Slbp (stem-loop histone mRNA binding protein): ISO from CTD PMID:30695021
- Pten (phosphatase and tensin homolog): ISO from ClinVar PMID:25741868
- Shank3 (SH3 and multiple ankyrin repeat domains 3): ISO from ClinVar PMID:25188300
- Bckdk (branched chain ketoacid dehydrogenase kinase): ISO from ClinVar PMID:25741868
- Scnn1b (sodium channel epithelial 1 subunit beta): ISO from ClinVar PMID:25741868
- Gli3 (GLI family zinc finger 3): ISO from ClinVar PMID:25741868
- C2cd3 (C2 domain containing 3 centriole elongation regulator): ISO from ClinVar PMID:25741868
- Fzd5 (frizzled class receptor 5): ISO from ClinVar PMID:25741868
- Pax6 (paired box 6): ISO from CTD; ISO from ClinVar PMID:10234503
- Abcb6 (ATP binding cassette subfamily B member 6): ISO from ClinVar PMID:15142123; ISO from ClinVar PMID:25741868
- Puf60 (poly-U binding splicing factor 60): ISO from ClinVar PMID:18059478
- Bfsp1 (beaded filament structural protein 1): ISO from ClinVar PMID:28492532
- Tmem67 (transmembrane protein 67): ISO from ClinVar PMID:19466712; ISO PMID:29146704

Genes annotated directly: ISO from ClinVar (14):
Aff4, Ash1l, Cdon, Chd4, Ctcf, Hhat, Hnrnpu, Myh10, Nipbl, Shoc2, Smo, Tbx1, Tcf4, Yap1

Further genes annotated to more specific terms (34):
- Notch2 (notch receptor 2)
- Rpgrip1l (Rpgrip1-like)
- Vsx2 (visual system homeobox 2)
- Pigl (phosphatidylinositol glycan anchor biosynthesis, class L)
- Wdr45 (WD repeat domain 45)
- Gdf3 (growth differentiation factor 3)
- Smad4 (SMAD family member 4)
- Sema3e (semaphorin 3E)
- Prr12 (proline rich 12)
- Ppp2r5c (protein phosphatase 2, regulatory subunit B', gamma)
- Grcc10 (gene rich cluster, C10 gene)
- Srd5a3 (steroid 5 alpha-reductase 3)
- Satb2 (SATB homeobox 2)
- Dync1h1 (dynein cytoplasmic 1 heavy chain 1)
- Shh (sonic hedgehog signaling molecule)
- Ahi1 (Abelson helper integration site 1)
- Col3a1 (collagen type III alpha 1 chain)
- Mitf (melanocyte inducing transcription factor)
- Cdh11 (cadherin 11)
- Notch1 (notch receptor 1)
- Ofd1 (Ofd1 centriole and centriolar satellite protein)
- Zdbf2 (zinc finger, DBF-type containing 2)
- Gdf6 (growth differentiation factor 6)
- Igbp1 (immunoglobulin binding protein 1)
- Stra6 (signaling receptor and transporter of retinol STRA6)
- Bcor (BCL6 co-repressor)
- Mir204 (microRNA 204)
- Tenm3 (teneurin transmembrane protein 3)
- Nhej1 (nonhomologous end-joining factor 1)
- Cc2d2a (coiled-coil and C2 domain containing 2A)
- Mmachc (metabolism of cobalamin associated C)
- Frem1 (Fras1 related extracellular matrix 1)
- Stag2 (STAG2 cohesin complex component)
- Nmnat1 (nicotinamide nucleotide adenylyltransferase 1)

Disease: coloboma
An eye disease characterized by missing pieces of tissue in structures that form the eye, such as the iris, retina, choroid or optic disc.
Identifier: DOID:12270
Synonyms: agenesis of macula; COI; coloboma of eye; coloboma of iris, choroid, and retina; colobomas; congenital ocular coloboma
Parent terms: is a Eye Abnormalities
Child terms with annotated genes: Kahrizi syndrome (1); Baraitser-Winter syndrome (2); corpus callosum agenesis-intellectual disability-coloboma-micrognathia syndrome (1); renal coloboma syndrome (1); uveal coloboma-cleft lip and palate-intellectual disability (1); COACH syndrome (5); Temtamy syndrome (1); syndromic microphthalmia 14 (1); CHIME syndrome (1); coloboma of optic nerve (2); COLOBOMA, OSTEOPETROSIS, MICROPHTHALMIA, MACROCEPHALY, ALBINISM, AND DEAFNESS (1); RETINAL DYSTROPHY AND IRIS COLOBOMA WITH OR WITHOUT CONGENITAL CATARACT (1); IRIS COLOBOMA (18); Retinal Dystrophy, Iris Coloboma, and Comedogenic Acne Syndrome (1); Isolated Microphthalmia with Coloboma (12); Marles Greenberg Persaud Syndrome (1); Microphthalmia, Cataracts, and Iris Abnormalities (2); Hittner Hirsch Kreh Syndrome (3); Hereditary Macular Coloboma (1); Microphthalmia and Mental Deficiency (2); Hypospadias, Hypertelorism, Upper Lid Coloboma, and Mixed-Type Hearing Loss (1); Nasopalpebral Lipoma Coloboma Syndrome (1); CEREBRAL-CEREBELLAR-COLOBOMA SYNDROME, X-LINKED (1)
